Organism: Caenorhabditis elegans
Source: Gene Ontology annotations
Aspect: molecular function
Evidence codes: IDA direct assay

Genes annotated directly (1):
- crn-1: enables, IDA PMID:12840007

Further genes annotated to more specific terms (6):
- gen-1 (GEN1 Holliday junction resolvase homolog)
- C27H6.9 (Mitochondrial genome maintenance exonuclease 1)
- fan-1 (Fanconi-associated nuclease;Fanconi-associated nuclease 1 homolog)
- exo-1 (Exonuclease 1)
- slx-1
- dna-2 (DNA replication ATP-dependent helicase/nuclease DNA2)

GO term: flap endonuclease activity
Catalysis of the cleavage of a flap structure in DNA, but not other DNA structures; processes the ends of Okazaki fragments in lagging strand DNA synthesis.
Identifier: GO:0048256
Parent terms: is a DNA endonuclease activity; is a hydrolase activity, acting on ester bonds
Child terms with annotated genes: 5'-flap endonuclease activity (7); 3'-flap endonuclease activity (1)
